# cellular response to chromate

Organism: Mus musculus
Source: Gene Ontology annotations
Aspect: biological process
Evidence codes: IDA direct assay

Any process that results in a change in state or activity of a cell (in terms of movement, secretion, enzyme production, gene expression, etc.) as a result of a chromate stimulus.

Genes annotated directly (1):
- Mt1 (metallothionein 1): acts upstream of or within, IDA PMID:18605988

Identifier: GO:0071247
Parent terms: is a response to chromate; is a cellular response to oxygen-containing compound
